# Dichlorodiphenyl Dichloroethylene

Organism: Homo sapiens
Source: Harmonizome dataset CTD Gene-Chemical Interactions
Set type: chemical
Association: gene-chemical associations by manual literature curation
Measurement: association by literature curation

Genes (40):
- RETN (resistin)
- TNF (tumor necrosis factor)
- VASP (vasodilator stimulated phosphoprotein)
- IL4 (interleukin 4)
- NR1I3 (nuclear receptor subfamily 1 group I member 3)
- SOD1 (superoxide dismutase 1)
- PTGS2 (prostaglandin-endoperoxide synthase 2)
- CASP3 (caspase 3)
- NFKBIA (NFKB inhibitor alpha)
- PARP1 (poly(ADP-ribose) polymerase 1)
- MAPK1 (mitogen-activated protein kinase 1)
- BAX (BCL2 associated X, apoptosis regulator)
- CDH2 (cadherin 2)
- ADIPOQ (adiponectin, C1Q and collagen domain containing)
- LEP (leptin)
- FASLG (Fas ligand)
- ABCG2 (ATP binding cassette subfamily G member 2 (JR blood group))
- MAPK3 (mitogen-activated protein kinase 3)
- VIM (vimentin)
- NR1I2 (nuclear receptor subfamily 1 group I member 2)
- BID (BH3 interacting domain death agonist)
- SRD5A2 (steroid 5 alpha-reductase 2)
- ESR2 (estrogen receptor 2)
- FAS (Fas cell surface death receptor)
- RELA (RELA proto-oncogene, NF-kB subunit)
- PGR (progesterone receptor)
- AR (androgen receptor)
- FSHB (follicle stimulating hormone subunit beta)
- PRL (prolactin)
- CASP8 (caspase 8)
- CASP9 (caspase 9)
- NFKB1 (nuclear factor kappa B subunit 1)
- ESR1 (estrogen receptor 1)
- BCL2 (BCL2 apoptosis regulator)
- SHBG (sex hormone binding globulin)
- CYP19A1 (cytochrome P450 family 19 subfamily A member 1)
- FSHR (follicle stimulating hormone receptor)
- SLC6A3 (solute carrier family 6 member 3)
- CREBBP (CREB binding lysine acetyltransferase)
- TTR (transthyretin)

Link: http://ctdbase.org/detail.go?type=chem&acc=D003633
